Organism: Xenopus tropicalis
Source: Alliance of Genome Resources disease annotations
Evidence codes: IEA electronic annotation

Associated genes (28):
- akt1 (AKT serine/threonine kinase 1): marker via orthology, IEA based on AKT1 (Hsa)
- alox5 (arachidonate 5-lipoxygenase): marker via orthology, IEA based on ALOX5 (Hsa)
- alpl (alkaline phosphatase, liver/bone/kidney): marker via orthology, IEA based on ALPL (Hsa)
- angpt1 (angiopoietin 1): marker via orthology, IEA based on Angpt1 (Rno)
- casp1 (caspase 1): marker via orthology, IEA based on CASP1 (Hsa)
- ccnb1 (cyclin B1): marker via orthology, IEA based on CCNB1 (Hsa)
- ccnb1.2 (cyclin B1 gene 2): marker via orthology, IEA based on CCNB1 (Hsa)
- cdkn2b (cyclin-dependent kinase inhibitor 2B): marker via orthology, IEA based on CDKN2A (Hsa)
- ctnnb1 (catenin beta 1): marker via orthology, IEA based on CTNNB1 (Hsa)
- esr1 (estrogen receptor 1): marker via orthology, IEA based on ESR1 (Hsa)
- esr2 (estrogen receptor 2): marker via orthology, IEA based on ESR2 (Hsa)
- igf2r (insulin like growth factor 2 receptor): implicated via orthology, IEA based on IGF2R (Hsa)
- LOC108644826 (gastrula zinc finger protein XlCGF57.1-like): marker via orthology, IEA based on ZNF354A (Hsa)
- LOC496795 (zinc finger protein 84): marker via orthology, IEA based on ZNF354A (Hsa)
- mki67 (marker of proliferation Ki-67): marker via orthology, IEA based on MKI67 (Hsa)
- pdgfra (platelet derived growth factor receptor alpha): marker via orthology, IEA based on PDGFRA (Hsa)
- pdpn (podoplanin): marker via orthology, IEA based on PDPN (Hsa)
- pou5f3 (POU class 5 homeobox 3, gene 1): marker via orthology, IEA based on POU5F1 (Hsa)
- pou5f3.2 (POU class 5 homeobox 3, gene 2): marker via orthology, IEA based on POU5F1 (Hsa)
- pou5f3.3 (POU class 5 homeobox 3, gene 3): marker via orthology, IEA based on POU5F1 (Hsa)
- pten (phosphatase and tensin homolog): marker via orthology, IEA based on PTEN (Hsa)
- ptges (prostaglandin E synthase): marker via orthology, IEA based on PTGES (Hsa)
- ptgs2 (prostaglandin-endoperoxide synthase 2): marker via orthology, IEA based on PTGS2 (Hsa)
- rb1 (retinoblastoma 1): marker via orthology, IEA based on RB1 (Hsa)
- runx3 (RUNX family transcription factor 3): implicated via orthology, IEA based on RUNX3 (Hsa)
- sfrp1 (secreted frizzled-related protein 1): marker via orthology, IEA based on SFRP1 (Hsa)
- xrcc1 (X-ray repair complementing defective repair in Chinese hamster cells 1): implicated via orthology, IEA based on Xrcc1 (Rno)
- ywhaq (tyrosine 3-monooxygenase/tryptophan 5-monooxygenase activation protein theta): marker via orthology, IEA based on SFN (Hsa)

Further genes annotated to more specific terms (113):
- tff3 (trefoil factor 3, gene 1)
- ptk2 (protein tyrosine kinase 2)
- ccne1 (cyclin E1)
- top2a (DNA topoisomerase II alpha)
- socs3 (suppressor of cytokine signaling 3)
- map2k7 (mitogen-activated protein kinase kinase 7)
- timp4 (TIMP metallopeptidase inhibitor 4)
- stat3.2 (signal transducer and activator of transcription 3, gene 2)
- il1b (interleukin 1 beta)
- tlr9 (toll like receptor 9)
- aurkb (aurora kinase B)
- stat3 (signal transducer and activator of transcription 3 gene 1)
- cadm1 (cell adhesion molecule 1)
- tymp (thymidine phosphorylase)
- akr1c3 (aldo-keto reductase family 1, member C3)
- cdh3 (cadherin 3)
- nuf2 (NDC80 kinetochore complex component NUF2)
- fancf (FA complementation group F)
- smad4 (SMAD family member 4)
- msh2 (mutS homolog 2)
- mmp2 (matrix metallopeptidase 2)
- fgf6 (fibroblast growth factor 6)
- mmp9.2 (matrix metallopeptidase 9 gene 2)
- akr1c4 (aldo-keto reductase family 1, member C4)
- LOC100496615 (sialic acid-binding lectin)
- kdrl (kinase insert domain receptor like)
- tp53 (tumor protein p53)
- anxa1.3 (annexin A1 gene 3)
- map2k6 (mitogen-activated protein kinase kinase 6)
- LOC105946938 (interleukin-1 beta-like)
- lrp1 (LDL receptor related protein 1)
- src (SRC proto-oncogene, non-receptor tyrosine kinase)
- mgp (matrix Gla protein)
- st14 (suppression of tumorigenicity 14)
- prkca (protein kinase C, alpha)
- creb3l4 (cAMP responsive element binding protein 3-like 4)
- rela (RELA proto-oncogene, NF-kB subunit)
- brca2 (BRCA2, DNA repair associated)
- LOC101733893 (prostaglandin-E(2) 9-reductase-like)
- LOC101730710 (glutathione S-transferase P 1)
- socs2 (suppressor of cytokine signaling 2)
- LOC100494522 (aldo-keto reductase family 1 member C1 homolog)
- skp2 (S-phase kinase-associated protein 2, E3 ubiquitin protein ligase)
- prss8 (serine protease 8)
- LOC116408900 (progesterone receptor-like)
- birc5 (baculoviral IAP repeat containing 5)
- mlh1 (mutL homolog 1)
- pak2 (p21 protein (Cdc42/Rac)-activated kinase 2)
- hdac2 (histone deacetylase 2)
- bnip3 (BCL2/adenovirus E1B 19kDa interacting protein 3)
- ccnd1 (cyclin D1)
- ctnna1 (catenin alpha 1)
- areg (Amphiregulin)
- apex1 (APEX nuclease (multifunctional DNA repair enzyme) 1)
- erbb2 (erb-b2 receptor tyrosine kinase 2)
- hdac1 (histone deacetylase 1)
- mhc2-dab (major histocompatibility complex, class II, DA beta)
- cyp19a1 (cytochrome P450 family 19 subfamily A member 1)
- hif1a (hypoxia inducible factor 1 subunit alpha)
- adam9 (ADAM metallopeptidase domain 9)
- thrb (thyroid hormone receptor, beta)
- phb1 (prohibitin 1)
- akr1c2 (aldo-keto reductase family 1, member C2)
- bcl2 (B-cell CLL/lymphoma 2)
- cdkn1a (cyclin-dependent kinase inhibitor 1A)
- LOC116406435 (aldo-keto reductase family 1 member C15-like)
- fzd4 (frizzled class receptor 4)
- LOC116409681 (aldo-keto reductase family 1 member C15-like)
- cdh1 (cadherin 1, type 1)
- cdk4 (cyclin-dependent kinase 4)
- rxra (retinoid X receptor alpha)
- pdcd1 (programmed cell death 1)
- amacr (alpha-methylacyl-CoA racemase)
- socs1 (suppressor of cytokine signaling 1)
- aurka (aurora kinase A)
- erbb3 (erb-b2 receptor tyrosine kinase 3)
- vegfa (vascular endothelial growth factor A)
- slc30a4 (solute carrier family 30 (zinc transporter), member 4)
- XB5895996 (provisional ortholog of carbonyl reductase 1)
- atm (ATM serine/threonine kinase)
- LOC734139 (novel aldo-keto reductase family 1 c (akr1c) protein)
- hdac6 (histone deacetylase 6)
- brca1 (breast cancer 1)
- pgr (progesterone receptor)
- cd274 (CD274 molecule)
- csf1r (colony stimulating factor 1 receptor)
- faslg (Fas ligand)
- ccng1 (cyclin G1)
- igf1 (insulin like growth factor 1)
- srsf1 (serine/arginine-rich splicing factor 1)
- vegfb (vascular endothelial growth factor B)
- lef1 (lymphoid enhancer binding factor 1)
- timp2 (TIMP metallopeptidase inhibitor 2)
- xiap (X-linked inhibitor of apoptosis)
- dlg1 (discs, large homolog 1)
- casp6 (caspase 6)
- ccnd2 (cyclin D2)
- tp63 (tumor protein p63)
- fosl1 (FOS-like antigen 1)
- carm1 (coactivator associated arginine methyltransferase 1)
- fgf8 (fibroblast growth factor 8)
- cdkn1b (cyclin-dependent kinase inhibitor 1B (p27, Kip1))
- btg2 (BTG family member 2)
- notch4 (notch 4)
- stat5b (signal transducer and activator of transcription 5B)
- tp73 (tumor protein p73)
- ar (androgen receptor)
- LOC100490385 (glutathione S-transferase P 1)
- XB5802829 (amphinase-4-like)
- erbb4 (erb-b2 receptor tyrosine kinase 4)
- tert (telomerase reverse transcriptase)
- map2k4 (mitogen-activated protein kinase kinase 4)
- anxa1 (annexin A1 gene 1)

Disease: in situ carcinoma
A carcinoma that is an early development defined by the absence of invasion of surrounding tissues.
Identifier: DOID:8719
Synonyms: Intraepithelial Carcinoma; Intraepithelial Neoplasm; Intraepithelial Neoplasms; Preinvasive Carcinoma
Parent terms: is a pre-malignant neoplasm; is a carcinoma
Child terms with annotated genes: oral cavity carcinoma in situ (1); adenocarcinoma in situ (1); prostate carcinoma in situ (37); breast carcinoma in situ (58); uterus carcinoma in situ (47)
